# core TFIIH complex portion of holo TFIIH complex (GO:0000438)

Organism: Homo sapiens
Source: miEAA, GO Annotations indirect mature

microRNAs (66):
- hsa-miR-106a-5p
- hsa-miR-106b-5p
- hsa-miR-122-5p
- hsa-miR-150-5p
- hsa-miR-17-5p
- hsa-miR-186-3p
- hsa-miR-197-3p
- hsa-miR-1976
- hsa-miR-20a-5p
- hsa-miR-20b-5p
- hsa-miR-302a-3p
- hsa-miR-302b-3p
- hsa-miR-302c-3p
- hsa-miR-302d-3p
- hsa-miR-302e
- hsa-miR-30a-5p
- hsa-miR-3199
- hsa-miR-324-3p
- hsa-miR-33a-5p
- hsa-miR-365a-5p
- hsa-miR-365b-5p
- hsa-miR-372-3p
- hsa-miR-373-3p
- hsa-miR-411-5p
- hsa-miR-4279
- hsa-miR-4307
- hsa-miR-4438
- hsa-miR-4524a-3p
- hsa-miR-4524b-3p
- hsa-miR-4645-5p
- hsa-miR-4673
- hsa-miR-4716-5p
- hsa-miR-4722-3p
- hsa-miR-4731-5p
- hsa-miR-4757-5p
- hsa-miR-484
- hsa-miR-508-5p
- hsa-miR-5089-5p
- hsa-miR-512-3p
- hsa-miR-519d-3p
- hsa-miR-520a-3p
- hsa-miR-520b-3p
- hsa-miR-520c-3p
- hsa-miR-520d-3p
- hsa-miR-520e-3p
- hsa-miR-520g-3p
- hsa-miR-520h
- hsa-miR-526b-3p
- hsa-miR-5589-5p
- hsa-miR-562
- hsa-miR-5697
- hsa-miR-619-5p
- hsa-miR-6504-3p
- hsa-miR-6506-5p
- hsa-miR-6727-3p
- hsa-miR-6744-3p
- hsa-miR-6747-3p
- hsa-miR-6778-3p
- hsa-miR-6807-5p
- hsa-miR-6814-5p
- hsa-miR-6823-5p
- hsa-miR-6832-5p
- hsa-miR-6878-3p
- hsa-miR-7151-3p
- hsa-miR-8052
- hsa-miR-93-5p
